Organism: Homo sapiens
Source: ChIP-Atlas target genes
Method: ChIP-seq peaks within 1 kb of the transcription start site, averaged over public experiments; at most 1,000 genes are listed

Genes ranked by mean peak score (303):
LTA4H, ZNF45, N4BP2L2, SARNP, ORMDL2, EXOSC8, ALG5, KRT18, MAP3K14, TRIM16L, NGLY1, AGO1, ZNF420, IQCH, AAGAB, SUCO, ZNF233, CASC3, DDX52, MTRNR2L2, SLC30A6, ZNF554, OPLAH, CBFA2T3, TRIM16,
GRID1, TSFM, G0S2, STAT6, ZNF799, LCA5, NKAIN1, ZNF829, ZNF568, CERKL, USP17L5, USP17L30, USP17L29, USP17L28, USP17L27, USP17L26, USP17L25, USP17L24, CTNNBL1, CYP4F11, CACNB2, RINL, DYNLT1, CYP17A1, POLR2J3,
ZNF790, CCDC134, ZNF383, SPACA6, ZNF773, WASF2, DCANP1, PTCH2, METTL13, AP1AR, IFFO2, RBBP5, ACY1, ZKSCAN2, BCL9, BLTP1, ZBTB38, NUP35, ZNF529, GBA1, TSHZ2, ARL8B, ARFGEF2, ZNF527, GPR137,
ZNF850, ZNF260, BPHL, NAGLU, PLK5, SOX8, LMF1, OBSL1, INHA, LYPD5, GAGE2C, GAGE2B, GAGE2A, ANKRD13C, BRD7, RASD2, ZCCHC24, KANK1, BICC1, ZNF566, PTPRU, RUNX1, ZSCAN22, DDX21, ANKRD12,
SPRING1, RNFT2, CYP3A5, PEMT, SMAP2, IGDCC4, WSCD1, KLHL32, TUBB8B, HIF3A, CATSPERG, RAB3C, DTD1, ZNF565, ZNF146, SMIM20, TNPO1, MS4A15, HUNK, MCMBP, KRT2, COL6A1, ACTN2, TEX19, SAMD8,
RAB7B, C2CD2, MC5R, ARSA, ZNF345, HNF4G, ERRFI1, ZNF571, ZNF540, CPN2, SLC2A12, RSPH4A, LZTR1, CIC, SPMIP5, NDRG2, MTRNR2L8, ZNF404, PRKAR1A, TMEM248, CD300A, ZNF71, SIKE1, ITGB3BP, EFCAB7,
BTN3A2, SPSB1, CRLS1, PRRT4, PGBD3, LRFN3, FOXK1, DYRK1B, HLA-DMA, HIC2, PCSK1N, ADAR, ZFP30, SRP54, RABGAP1L, CCSER1, FAM13A, FBXW4, UBE2E1, HDAC1, TMEM98, NTNG2, RPL26L1, ISCA1, IFT57,
FGD3, STX16, MTF2, HECTD2, DHX40, BAG6, SRFBP1, KMT2B, TXLNB, SELL, CAMP, MAP1B, ZNF382, ASGR2, CAV1, ZNF470, SCN1B, PNPLA6, LITAF, GPKOW, CYB5B, CLPX, MECOM, NDUFAF1, ZNF684,
SPATC1L, NCOA5, TRAPPC9, OSBPL8, CCDC91, TOP3B, ATXN7L2, ADAMTS10, ZNF793, TMEM191B, FBXO4, ZNF583, RBSN, ZNF182, SPACA5, BAZ2A, COQ8B, MED23, FAM86B1, ERAP1, DLGAP3, ARHGEF5, SLC24A1, INTS14, MAPK1,
C10orf88, ASPHD1, OPN3, CPNE5, COL6A2, CHML, UBE3C, PHF19, SCN5A, C15orf61, WDR70, UBE2QL1, KLC3, CNTNAP3, MRPL40, HIRA, CEP192, PTP4A2, LCK, TRIP4, EPB41L1, ATP5F1E, ADGRG1, CXCL2, ASNS,
OCA2, ZNF585B, TDP2, P3H3, ACOT13, ZNF573, TRIM44, WDR18, KCNQ4, NUP214, DSTYK, SLC6A6, SEC11A, KDM5C, WDR36, TRIM23, TRAPPC13, SHLD3, NME1-NME2, NME1, COA6, IDS, ZNF292, PLEKHF1, CASP7,
AJUBA, WDR74, ECHDC1, VPS13B, TRMU, CNTROB, LMTK1, TCP1, MRPL18, ELP5, CTDNEP1, ZMPSTE24, ZNF599, THAP7, RPS11, SYT14, OPN4, ZNF471, ZNF180, SSBP1, TMEM114, HIPK1, DDX3X, SPRED1, ABCB10,
EFHC1, CCDC66, ARNT

Factor: ZNF133 (zinc finger protein 133)
